PTK6 (protein tyrosine kinase 6)
Homo sapiens, KEA3, mentha library

Content: binding partners from mentha

Interacting proteins (43):
- ACTN3 (actinin alpha 3)
- ADAM15 (ADAM metallopeptidase domain 15)
- ANKRD55 (ankyrin repeat domain 55)
- APP (amyloid beta precursor protein)
- AR (androgen receptor)
- CBLB (Cbl proto-oncogene B)
- CCDC33 (coiled-coil domain containing 33)
- CCT3 (chaperonin containing TCP1 subunit 3)
- CCT4 (chaperonin containing TCP1 subunit 4)
- CCT8 (chaperonin containing TCP1 subunit 8)
- DDX17 (DEAD-box helicase 17)
- DOK1 (docking protein 1)
- DTX3 (deltex E3 ubiquitin ligase 3)
- EFHC2 (EF-hand domain containing 2)
- EGFR (epidermal growth factor receptor)
- ERBB2 (erb-b2 receptor tyrosine kinase 2)
- ERBB3 (erb-b2 receptor tyrosine kinase 3)
- EXOC5 (exocyst complex component 5)
- FCHO1 (FCH and mu domain containing endocytic adaptor 1)
- FGFR1 (fibroblast growth factor receptor 1)
- GAB1 (GRB2 associated binding protein 1)
- HSP90AA1 (heat shock protein 90 alpha family class A member 1)
- HSP90AB1 (heat shock protein 90 alpha family class B member 1)
- HTT (huntingtin)
- KHDRBS1 (KH RNA binding domain containing, signal transduction associated 1)
- KHDRBS2 (KH RNA binding domain containing, signal transduction associated 2)
- KIAA1217 (KIAA1217)
- KIT (KIT proto-oncogene, receptor tyrosine kinase)
- MEIS2 (Meis homeobox 2)
- MET (MET proto-oncogene, receptor tyrosine kinase)
- MKRN3 (makorin ring finger protein 3)
- MYOZ3 (myozenin 3)
- PITX1 (paired like homeodomain 1)
- PRDM6 (PR/SET domain 6)
- PTK6 (protein tyrosine kinase 6)
- REL (REL proto-oncogene, NF-kB subunit)
- SFPQ (splicing factor proline and glutamine rich)
- SLA (Src like adaptor)
- SOCS3 (suppressor of cytokine signaling 3)
- STAP2 (signal transducing adaptor family member 2)
- TCP1 (t-complex 1)
- WASL (WASP like actin nucleation promoting factor)
- ZNF341 (zinc finger protein 341)
